# ADAMTS9-AS1

Organism: Homo sapiens
Source: Enrichr library lncHUB lncRNA Co-Expression
Set type: genes whose expression correlates most with the named gene across public RNA-seq samples
Resource: https://amp.pharm.mssm.edu/lnchub/

Genes (100):
- LAMB1 (laminin subunit beta 1)
- SLC6A13 (solute carrier family 6 member 13)
- SLC28A1 (solute carrier family 28 member 1)
- CCDC148 (coiled-coil domain containing 148)
- WWC1 (WW and C2 domain containing 1)
- TINAG (tubulointerstitial nephritis antigen)
- BICC1 (BicC family RNA binding protein 1)
- CCDC198 (coiled-coil domain containing 198)
- PKD2 (polycystin 2, transient receptor potential cation channel)
- PDZK1 (PDZ domain containing 1)
- NHERF4 (NHERF family PDZ scaffold protein 4)
- SMTNL2 (smoothelin like 2)
- DAB2 (DAB adaptor protein 2)
- EVC (EvC ciliary complex subunit 1)
- FXYD2 (FXYD domain containing ion transport regulator 2)
- TMEM140 (transmembrane protein 140)
- HAVCR1 (hepatitis A virus cellular receptor 1)
- SLC16A12 (solute carrier family 16 member 12)
- SNX29 (sorting nexin 29)
- KCP (kielin cysteine rich BMP regulator)
- FXYD6-FXYD2 (FXYD6-FXYD2 readthrough)
- GALNT11 (polypeptide N-acetylgalactosaminyltransferase 11)
- CLTRN (collectrin, amino acid transport regulator)
- TRABD2B (TraB domain containing 2B)
- TNFSF13 (TNF superfamily member 13)
- RETREG1 (reticulophagy regulator 1)
- CLIC4 (CLIC family member 4)
- KANSL1L (KAT8 regulatory NSL complex subunit 1 like)
- TPK1 (thiamin pyrophosphokinase 1)
- CYS1 (cystin 1)
- SLC16A4 (solute carrier family 16 member 4)
- PAX2 (paired box 2)
- WDR91 (WD repeat domain 91)
- RCBTB2 (RCC1 and BTB domain containing protein 2)
- LYG1 (lysozyme g1)
- PTH2R (parathyroid hormone 2 receptor)
- SLC22A2 (solute carrier family 22 member 2)
- NIT2 (nitrilase family member 2)
- COQ9 (coenzyme Q9)
- PRKAB1 (protein kinase AMP-activated non-catalytic subunit beta 1)
- RBPMS (RNA binding protein, mRNA processing factor)
- LRRK2 (leucine rich repeat kinase 2)
- FHL1 (four and a half LIM domains 1)
- PDZK1IP1 (PDZK1 interacting protein 1)
- TMEM139 (transmembrane protein 139)
- ITM2B (integral membrane protein 2B)
- AMN (amnion associated transmembrane protein)
- BLOC1S5 (biogenesis of lysosomal organelles complex 1 subunit 5)
- POU3F3 (POU class 3 homeobox 3)
- CREB5 (cAMP responsive element binding protein 5)
- GLYAT (glycine-N-acyltransferase)
- SLC47A1 (solute carrier family 47 member 1)
- DYNC2LI1 (dynein cytoplasmic 2 light intermediate chain 1)
- SLC22A5 (solute carrier family 22 member 5)
- CDH6 (cadherin 6)
- HOGA1 (4-hydroxy-2-oxoglutarate aldolase 1)
- FAHD1 (FAH domain containing oxaloacetate decarboxylase 1)
- TMEM176A (transmembrane protein 176A)
- GGT1 (gamma-glutamyltransferase 1)
- ACSM2A (acyl-CoA synthetase medium chain family member 2A)
- BIVM (basic, immunoglobulin-like variable motif containing)
- CHDH (choline dehydrogenase)
- CTSC (cathepsin C)
- SLC22A24 (solute carrier family 22 member 24)
- VCAM1 (vascular cell adhesion molecule 1)
- HNF1B (HNF1 homeobox B)
- SLC22A11 (solute carrier family 22 member 11)
- UGT2A3 (UDP glucuronosyltransferase family 2 member A3)
- ASPA (aspartoacylase)
- FLRT3 (fibronectin leucine rich transmembrane protein 3)
- SEC14L6 (SEC14 like lipid binding 6)
- GLIS2 (GLIS family zinc finger 2)
- SPTLC3 (serine palmitoyltransferase long chain base subunit 3)
- SLC3A1 (solute carrier family 3 member 1)
- SHMT1 (serine hydroxymethyltransferase 1)
- PPP2R3A (protein phosphatase 2 regulatory subunit B''alpha)
- SLC2A9 (solute carrier family 2 member 9)
- SLC17A1 (solute carrier family 17 member 1)
- PKHD1 (PKHD1 ciliary IPT domain containing fibrocystin/polyductin)
- KIF12 (kinesin family member 12)
- GALNT14 (polypeptide N-acetylgalactosaminyltransferase 14)
- SLCO4C1 (solute carrier organic anion transporter family member 4C1)
- NAT8 (N-acetyltransferase 8 (putative))
- IMPA2 (inositol monophosphatase 2)
- CRYZ (crystallin zeta)
- ITGB8 (integrin subunit beta 8)
- PREPL (prolyl endopeptidase like)
- CLCN5 (Cl-/H+ antiporter 5)
- HOXA3 (homeobox A3)
- BICDL1 (BICD family like cargo adaptor 1)
- MYOM3 (myomesin 3)
- CYREN (cell cycle regulator of NHEJ)
- ARHGAP24 (Rho GTPase activating protein 24)
- RHOBTB1 (Rho related BTB domain containing 1)
- FAM149A (family with sequence similarity 149 member A)
- CNDP2 (carnosine dipeptidase 2)
- PAPLN (papilin, proteoglycan like sulfated glycoprotein)
- TNFSF12-TNFSF13 (TNFSF12-TNFSF13 readthrough)
- SULT1C4 (sulfotransferase family 1C member 4)
- PLEKHH2 (pleckstrin homology, MyTH4 and FERM domain containing H2)
